microRNA set: reactive oxygen species biosynthetic process
Species: Mus musculus
Database: miEAA, miRPathDB GO Biological process mature

microRNAs (3):
mmu-miR-2861, mmu-miR-133b-3p, mmu-miR-3062-5p
